mitochondrial inner membrane peptidase complex
Danio rerio, Gene Ontology annotations

Protease complex of the mitochondrial inner membrane, consisting of at least two subunits, involved in processing of both nuclear- and mitochondrially-encoded proteins targeted to the intermembrane space.

Identifier: GO:0042720
Synonyms: mitochondrion inner membrane peptidase complex
Parent terms: is a inner mitochondrial membrane protein complex; is a serine-type endopeptidase complex
Aspect: cellular component
Evidence codes: IBA biological aspect of ancestor; IEA electronic annotation

Genes annotated directly (1):
- immp2l (inner mitochondrial membrane peptidase subunit 2): part of, IEA; IBA
